# CABP5

Organism: Homo sapiens
Source: Harmonizome dataset Pathway Commons Protein-Protein Interactions
Set type: interacting protein
Association: protein-protein associations from low-throughput or high-throughput protein-protein interaction data
Measurement: association by data aggregation

calcium binding protein 5. The product of this gene belongs to a subfamily of calcium binding proteins, which share similarity to calmodulin. Calcium binding proteins are an important component of calcium mediated cellular signal transduction. Expression of this gene is retina-specific. The mouse homolog of this protein has been shown to express in the inner nuclear layer of the retina, suggested its role in neuronal functioning. The specific function of this gene is unknown. [provided by RefSeq, Oct 2009] (NCBI Entrez Gene Database, 56344)

Genes (1):
- PPP3R1 (protein phosphatase 3 regulatory subunit B, alpha)

Link: http://www.ncbi.nlm.nih.gov/gene/56344
